NEDD8 conjugating enzyme activity (GO:0061654)
Homo sapiens, miEAA, GO Annotations indirect mature

microRNAs (29):
hsa-miR-1225-3p, hsa-miR-1233-3p, hsa-miR-129-2-3p, hsa-miR-129-5p, hsa-miR-3122, hsa-miR-320e, hsa-miR-335-5p, hsa-miR-3689d, hsa-miR-383-3p, hsa-miR-3913-5p, hsa-miR-3922-5p, hsa-miR-450a-1-3p, hsa-miR-450b-3p, hsa-miR-455-3p, hsa-miR-5089-5p, hsa-miR-5187-5p, hsa-miR-6134, hsa-miR-615-3p, hsa-miR-6513-5p, hsa-miR-6516-5p, hsa-miR-656-5p, hsa-miR-665, hsa-miR-6728-5p, hsa-miR-6840-3p, hsa-miR-6851-5p,
hsa-miR-769-3p, hsa-miR-7977, hsa-miR-876-3p, hsa-miR-887-5p
